Gene set: p4ha2
Organism: Homo sapiens
Source: Harmonizome dataset GeneRIF Biological Term Annotations
Set type: biological term
Association: gene-biological term associations from literature-supported statements describing functions of genes
Measurement: association by literature curation
prolyl 4-hydroxylase, alpha polypeptide II. This gene encodes a component of prolyl 4-hydroxylase, a key enzyme in collagen synthesis composed of two identical alpha subunits and two beta subunits. The encoded protein is one of several different types of alpha subunits and provides the major part of the catalytic site of the active enzyme. In collagen and related proteins, prolyl 4-hydroxylase catalyzes the formation of 4-hydroxyproline that is essential to the proper three-dimensional folding of newly synthesized procollagen chains. Alternatively spliced transcript variants encoding different isoforms have been described. [provided by RefSeq, Jul 2008] (NCBI Entrez Gene Database, 8974)

Genes (5):
- HIF1A (hypoxia inducible factor 1 subunit alpha)
- P4HA1 (prolyl 4-hydroxylase subunit alpha 1)
- P4HA2 (prolyl 4-hydroxylase subunit alpha 2)
- PLOD2 (procollagen-lysine,2-oxoglutarate 5-dioxygenase 2)
- PRDX4 (peroxiredoxin 4)
